ZXDC (ZXD family zinc finger C)
Homo sapiens, ChEA3, GTEx co-expression library

Content: the 300 genes whose expression follows the factor's most closely across GTEx samples

Co-expressed genes (300):
SCYL3, DDX59, C2orf68, ARAF, RXRA, HDGFL3, RNF31, NRDE2, TADA2B, RORC, SPSB3, ZNF592, RAF1, TAF6L, WHAMM, DNAJB12, SPPL2A, CHMP6, GPATCH3, AKAP8, EIF4EBP3, LINC02035, ZNF524, UBR2, HSPBAP1,
IL6R, EXOC8, IMPA2, ZNF7, CRNKL1, DPP9, WDR74, GNB1, PPP3CB-AS1, DDX54, POLR3E, USP19, TFIP11, NRSN2, PHAF1, DIAPH1, ABI2, UBOX5, ZNF587B, AFG2B, MPPE1, ZNF282, PTCD1, ZNF408, SLC49A4,
FLII, FBXO38, UBIAD1, C14orf93, CCDC174, PNMA1, MAP2K7, DPP9-AS1, INTS5, AP2M1, ALKBH1, MMADHC, KANSL2, NFYC, RPUSD4, TTI1, NOP9, ZNF667-AS1, PUS3, ZNF16, CYREN, ZW10, CALM2, DHX37, BRD4,
MAP9, TIRAP, RTL8C, EIF1AD, BRF2, SLC7A2, PCBD2, TUT1, CDKAL1, CDK5RAP1, USF3, MAVS, BEX4, AP3M2, ZSCAN25, NOP14, SSH2, PLIN5, CNRIP1, SLC16A10, TOM1, PSMD6-AS2, DCLK2, NOA1, DNASE1L1,
TCEA3, BORCS6, FHIP1A, TCEAL8, LINC00910, WDR81, CCDC71, NSUN5, INO80, H6PD, MIF4GD, ALKBH3, MPP2, NFX1, YWHAQ, TMEM187, MAP6, RAMAC, NME6, AP2B1, ZNF3, SERP2, ARL6, CCDC97, MAPK10,
DPYSL2, ARL3, ZNF787, HEXIM2, MEGF8, BRD3OS, KDM7A, CUL4A, MAGEH1, NPLOC4, RAB28, TMEM11, ZNF784, MLX, DNAL1, BEX3, APBA3, RNF123, HABP4, NR2F1-AS1, METTL25, MRM3, MAP2K6, SRP14, PRICKLE3,
TRMO, DDI2, AKAP11, ZNF865, TYW1, MKNK2, RINT1, RNR2, CEP15, DEDD, ZBED1, SETDB1, CNKSR1, ABCA5, HECTD1, PTPN3, MMAA, SEPTIN7, SNHG16, DNM1L, EEPD1, PRTFDC1, MTMR14, KICS2, FURIN,
GOLGA1, KDM3B, LRRC47, DDX28, SPIN1, DHX8, PPP6C, SPRTN, TLCD5, SKA2, DYNLT2B, TCEAL2, RAPSN, CSTF1, ZBTB42, AKT1S1, MED14, PTPRA, ADSL, CDC42BPA, EPB41L1, USP38, ABRAXAS2, DHX16, IGF2R,
MRFAP1, LSAMP, EIF3G, GDF11, DCAF4, PRNP, TMEM186, ZNF564, PMF1, B3GALNT1, SETD6, SMG1P5, ZCCHC8, GNAO1, WDR70, PREP, NOVA2, REEP2, NFATC3, TMEM150A, RAP2A, TBX15, RC3H1, PEA15, FLAD1,
SLC30A6, CYB5R1, GMEB1, ZNF582-DT, PLAA, KIF3A, SEC24B, ZNF324B, INTS15, DYM, SCOC, TOX4, CTDNEP1, MARK1, GCFC2, OXA1L, KHDC1, NAT14, DDX46, TMED1, BRMS1, CLIP3, TEAD4, XRN1, TRIM52-AS1,
ZNF415, TCEAL7, NLGN1, KLHL8, CDNF, GUCY1B1, USO1, BACH1, ST8SIA1, FHL3, POLG, OSBPL11, WDR55, FBXL4, TMEM161A, ATG4A, HIF1AN, RIPK1, PSMD3, FBXL2, RNFT2, ADPRM, MGME1, CHRNA10, DZIP1,
EIF3C, LRRC4B, GTF2IRD2B, CAMSAP2, SGF29, HHIPL1, HOXC-AS1, POLR2K, GNL3L, KPNA1, ARF3, ARFGAP2, ZNF79, OSBP, TAF8, C6orf47, ARHGEF9, ACOT7, ETFBKMT, SYT11, SP1, MIOS, MYNN, CLPX, TRMT2B
